cortical microtubule
Candida albicans SC5314, Gene Ontology annotations

Arrays of microtubules underlying and connected to the plasma membrane in the cortical cytosol.

Identifier: GO:0055028
Parent terms: is a cytoplasmic microtubule; part of cortical microtubule cytoskeleton
Aspect: cellular component
Evidence codes: IEA electronic annotation

Genes annotated directly (2):
- CAALFM_C111250WA (microtubule-binding protein): located in, IEA
- KAR3 (Kar3p): located in, IEA
